Organism: Homo sapiens
Source: Enrichr library DisGeNET
Set type: genes associated with a disease
Resource: https://www.disgenet.org

Genes (10):
EWSR1, HES1, HEY1, MSH2, NOTCH2, PMS2, PON1, PTCH1, SMO, TP53

Gene list: Cerebral Primitive Neuroectodermal Tumor
